PMC2329845__F2
Homo sapiens, Harmonizome dataset PFOCR Pathway Figure Associations 2024

IPA of the genes encompassed by the conserved 166 signatures and belonging to the Wnt signal transduction pathway (Pathway Figure Optical Character Recognition, )

Study: PMC2329845
Link: https://pfocr.wikipathways.org/figures/PMC2329845__F2.html
Set type: pathway
Association: protein-pathway associations extracted from figures in published literature
Measurement: association by literature curation

Genes (10):
- AXIN2 (axin 2)
- CD44 (CD44 molecule (IN blood group))
- CTNNB1 (catenin beta 1)
- HDAC1 (histone deacetylase 1)
- JUN (Jun proto-oncogene, AP-1 transcription factor subunit)
- PARP1 (poly(ADP-ribose) polymerase 1)
- PIN1 (peptidylprolyl cis/trans isomerase, NIMA-interacting 1)
- SOX9 (SRY-box transcription factor 9)
- TCF4 (transcription factor 4)
- WIF1 (Wnt inhibitory factor 1)
